Gene list: dscam
Organism: Homo sapiens
Source: Harmonizome dataset GeneRIF Biological Term Annotations
Set type: biological term
Association: gene-biological term associations from literature-supported statements describing functions of genes
Measurement: association by literature curation
Down syndrome cell adhesion molecule. This gene is a member of the immunoglobulin superfamily of cell adhesion molecules (Ig-CAMs), and is involved in human central and peripheral nervous system development. This gene is a candidate for Down syndrome and congenital heart disease (DSCHD). A gene encoding a similar Ig-CAM protein is located on chromosome 11. Alternatively spliced transcript variants encoding multiple isoforms have been observed for this gene. [provided by RefSeq, Oct 2012] (NCBI Entrez Gene Database, 1826)

Genes (6):
- DSCAML1 (DS cell adhesion molecule like 1)
- UNC5C (unc-5 netrin receptor C)
- NTN1 (netrin 1)
- DSCAM (DS cell adhesion molecule)
- PAK1 (p21 (RAC1) activated kinase 1)
- PRKAG1 (protein kinase AMP-activated non-catalytic subunit gamma 1)
